Organism: Homo sapiens
Source: miEAA, NPInter mature

microRNAs (11):
- hsa-miR-1224-3p
- hsa-miR-146a-3p
- hsa-miR-146b-5p
- hsa-miR-21-3p
- hsa-miR-219a-5p
- hsa-miR-300
- hsa-miR-335-3p
- hsa-miR-371a-3p
- hsa-miR-381-3p
- hsa-miR-590-3p
- hsa-miR-7153-5p

microRNA set: NONHSAG008298
